Structure: vulval cell
Species: Caenorhabditis elegans
Database: WormBase anatomy annotations
Description: Hermaphrodite vulva
Identifier: WBbt:0004452
Parent terms: is a vulval syncytia precursor

Genes expressed here (4):
- egl-17 (uncharacterized protein): WBPaper00005841
- lag-2 (Protein lag-2): WBPaper00038408
- nhr-57 (Nuclear hormone receptor family member nhr-57): WBPaper00056812
- zmp-1 (Matrix metalloproteinase-A): WBPaper00004481
